Gene set: PMC11648501-evcna-2-3-202-SupplementaryMaterials.pdf-14-MEOX2_MEOX2
Species: Homo sapiens
Database: Harmonizome dataset Rummagene Transcription Factor Associations 2026
Study: PMC11648501
Set type: transcription factor
Association: gene-transcription factor associations from automated text-mining of biomedical literature
Measurement: association by text-mining

Genes (30):
- TRPS1 (transcriptional repressor GATA binding 1)
- MYBL1 (MYB proto-oncogene like 1)
- TP53 (tumor protein p53)
- PTEN (phosphatase and tensin homolog)
- PIK3R1 (phosphoinositide-3-kinase regulatory subunit 1)
- ZEB2 (zinc finger E-box binding homeobox 2)
- RECK (reversion inducing cysteine rich protein with kazal motifs)
- TICAM1 (TIR domain containing adaptor molecule 1)
- SSX2IP (SSX family member 2 interacting protein)
- NAIP (NLR family apoptosis inhibitory protein)
- WEE1 (WEE1 G2 checkpoint kinase)
- TCEAL1 (transcription elongation factor A like 1)
- RUNX1 (RUNX family transcription factor 1)
- STMN1 (stathmin 1)
- STAT5A (signal transducer and activator of transcription 5A)
- TBK1 (TANK binding kinase 1)
- SELE (selectin E)
- SIRT1 (sirtuin 1)
- TNFSF10 (TNF superfamily member 10)
- TMED7 (transmembrane p24 trafficking protein 7)
- TIMP3 (TIMP metallopeptidase inhibitor 3)
- MGMT (O-6-methylguanine-DNA methyltransferase)
- RAD51 (RAD51 recombinase)
- SOCS1 (suppressor of cytokine signaling 1)
- RB1 (RB transcriptional corepressor 1)
- PAK1 (p21 (RAC1) activated kinase 1)
- MMP2 (matrix metallopeptidase 2)
- USP18 (ubiquitin specific peptidase 18)
- SOCS3 (suppressor of cytokine signaling 3)
- RAB1A (RAB1A, member RAS oncogene family)
